positive regulation of calcineurin-NFAT signaling cascade (GO:0070886)
Rattus norvegicus, miEAA, GO Annotations mature

microRNAs (1):
rno-miR-19a-3p
